lipopeptide binding (GO:0071723)
Rattus norvegicus, miEAA, GO Annotations indirect mature

microRNAs (2):
rno-miR-144-3p rno-miR-344b-1-3p
